Organism: Homo sapiens
Source: Gene Ontology annotations
Aspect: molecular function
Evidence codes: IBA biological aspect of ancestor; IDA direct assay; IEA electronic annotation; ISS sequence or structural similarity; TAS traceable author statement

Genes annotated directly (4):
- NGFR (nerve growth factor receptor): enables, ISS
- NTRK1 (neurotrophic receptor tyrosine kinase 1): enables, TAS PMID:9290260; IBA
- NTRK2 (neurotrophic receptor tyrosine kinase 2): enables, IDA PMID:11738045; ISS; IEA
- NTRK3 (neurotrophic receptor tyrosine kinase 3): enables, TAS PMID:7806211; IBA

Further genes annotated to more specific terms (5):
PCSK6, HAP1, FURIN, FSTL4, SORT1

GO term: neurotrophin binding
Binding to a neurotrophin, any of a family of growth factors that prevent apoptosis in neurons and promote nerve growth.
Identifier: GO:0043121
Synonyms: neurotrophic factor binding
Parent terms: is a growth factor binding
Child terms with annotated genes: brain-derived neurotrophic factor binding (3); nerve growth factor binding (5)
